Organism: Homo sapiens
Source: Harmonizome dataset Pathway Commons Protein-Protein Interactions
Set type: interacting protein
Association: protein-protein associations from low-throughput or high-throughput protein-protein interaction data
Measurement: association by data aggregation

Genes (1509):
A2M, AARS1, AASS, ABCB7, ABCD1, ABCE1, ABI1, ABR, ACAP2, ACAT1, ACLY, ACO2, ACOT8, ACP1, ACP2, ACSF2, ACSL1, ACSL3, ACSL4, ACSM3, ACTC1, ACTG1, ACTG2, ACTL6A, ACTN1,
ACTN2, ACTN3, ACTN4, ACTR2, ACTR3, ADAMTSL4, ADGRE5, ADK, ADNP, ADRM1, AFG3L2, AGFG1, AGK, AGPAT5, AGPS, AHCY, AIFM1, AIMP1, AIMP2, AK2, AKAP8, AKAP8L, AKR7A2, ALAD, ALDH18A1,
ALDH1B1, ALDH1L2, ALDH2, ALDH3A2, ALDOA, ALYREF, ANAPC7, ANKFY1, ANKHD1, ANKRD17, ANP32B, ANXA1, ANXA2, ANXA6, ANXA9, AP1B1, AP1S1, AP2A1, AP2A2, AP2B1, AP2M1, AP2S1, AP3B1, AP3D1, AP3M1,
AP3S1, APEH, APMAP, APOE, APPL2, APRT, ARAF, ARAP3, ARCN1, ARF4, ARF5, ARF6, ARFGEF1, ARFGEF2, ARFRP1, ARHGAP1, ARHGAP17, ARHGAP18, ARHGAP4, ARHGAP8, ARHGEF1, ARHGEF10L, ARHGEF2, ARHGEF26, ARHGEF7,
ARL1, ARL15, ARL2, ARL5A, ARL6IP1, ARL8B, ARPC4, ASAH1, ASNS, ASS1, ATAD1, ATAD3A, ATAD3B, ATAD3C, ATG3, ATG7, ATL3, ATP1A1, ATP1A2, ATP1A3, ATP1A4, ATP1B3, ATP2A1, ATP2A2, ATP2A3,
ATP2B1, ATP2B2, ATP2B3, ATP2B4, ATP4A, ATP5F1A, ATP5F1B, ATP5F1C, ATP5ME, ATP5MF, ATP5PB, ATP5PO, ATP6AP1, ATP6V0C, ATP6V1A, ATP6V1B2, ATP6V1C2, ATP6V1D, ATP6V1E1, ATP6V1H, ATR, ATXN10, ATXN2L, AUP1, B3GNT1,
BABAM2, BAG6, BAIAP2, BCAP31, BCR, BIN1, BLOC1S1, BLOC1S2, BLOC1S4, BLVRB, BNIP1, BOLA2, BSG, BTD, BTN2A1, BUB3, BYSL, BZW2, C1QBP, CAB39, CACYBP, CAD, CALM1, CALR, CAMK2D,
CAND1, CANX, CAP1, CAPN1, CAPN2, CAPNS1, CAPRIN1, CAPZA1, CAPZB, CARD9, CARS1, CASK, CAT, CBL, CBX3, CCAR1, CCN1, CCNC, CCT2, CCT3, CCT4, CCT5, CCT6A, CCT7, CCT8,
CD109, CD276, CD2AP, CD36, CD44, CDC23, CDC37, CDC42, CDC42BPB, CDC42BPG, CDC42SE2, CDIPT, CDK1, CDK11A, CDK19, CDK5, CEPT1, CERS1, CFL1, CHCHD3, CHD4, CHEK1, CHI3L1, CHMP2A, CHMP4B,
CHMP6, CHP1, CHTF18, CIB1, CIP2A, CIRBP, CISD2, CKAP4, CKAP5, CLASP2, CLCC1, CLCN7, CLGN, CLIC1, CLN5, CLPB, CLPTM1, CLPX, CLTA, CLTC, CLU, CNBP, CNOT1, CNOT10, CNOT11,
CNOT3, COASY, COG3, COG4, COG5, COL5A1, COLGALT1, COMT, COPA, COPB1, COPB2, COPE, COPG1, COPG2, COPZ1, CORO7, CPLX1, CPSF6, CPSF7, CPT1A, CRKL, CRTAP, CSDE1, CSE1L, CSNK1A1,
CSNK1D, CSNK2A2, CSNK2B, CSTF1, CSTF3, CTPS1, CTPS2, CTSA, CTSD, CTSH, CUL4A, CUL4B, CUX1, CYB5R3, CYFIP1, CYFIP2, CYP51A1, CYRIA, CYRIB, DARS1, DAZAP1, DBN1, DCTN2, DDB1, DDOST,
DDX1, DDX17, DDX18, DDX20, DDX21, DDX39B, DDX3X, DDX42, DDX5, DDX52, DECR1, DGKQ, DHCR24, DHCR7, DHRS7, DHRS7B, DHX15, DHX16, DHX30, DHX9, DIAPH1, DIMT1, DLST, DNAJA1, DNAJA2,
DNAJA3, DNAJB12, DNAJB6, DNAJC7, DNAJC9, DNASE2, DNM1, DNM1L, DNM2, DNM3, DNMT1, DOCK1, DOCK5, DOCK8, DOP1B, DPM1, DPP7, DPYSL2, DRG1, DSG1, DTNBP1, DUSP3, DYNC1H1, DYNC1I2, DYNC1LI1,
DYNC1LI2, DYNLL1, DYNLRB1, EBNA1BP2, ECE1, ECSIT, EDC4, EEF1B2, EEF1D, EEF1E1, EEF1G, EEF2, EFTUD2, EGFR, EHD1, EHD4, EIF2S1, EIF3A, EIF3B, EIF3C, EIF3D, EIF3E, EIF3F, EIF3H, EIF3I,
EIF3K, EIF3L, EIF4A1, EIF4A2, EIF4A3, EIF4E, EIF4ENIF1, EIF4G1, EIF4G2, EIF4G3, EIF4H, ELAVL1, ELMO2, ELMO3, ELP1, EMC1, EMD, ENO1, EP400, EPB41L2, EPB41L5, EPHB2, EPHX1, EPRS1, EPS15L1,
ERBB3, ERBIN, ERCC3, ERGIC1, ERGIC2, ERGIC3, ERLIN1, ERLIN2, ERO1A, ESD, ESYT1, ESYT2, ETF1, ETFA, EXOC1, EXOC2, EXOC3, EXOC4, EXOC5, EXOC6, EXOC7, EXOC8, EXPH5, EYS, FAF2,
FANCD2, FAR1, FARSB, FASN, FBL, FBN1, FBXO6, FBXW7, FBXW8, FDFT1, FERMT1, FERMT3, FGD3, FGD4, FIG4, FKBP10, FKBP4, FKBP8, FKBP9, FLII, FLNA, FLNB, FLNC, FNBP1L, FOLR1,
FSCN1, FUBP1, FUBP3, FUS, G3BP1, GAA, GADD45GIP1, GALC, GALK1, GANAB, GAPDH, GAPVD1, GARS1, GART, GBA1, GBF1, GCDH, GCN1, GDI2, GDPD1, GFPT1, GFPT2, GLMP, GLRX3, GLUD1,
GM2A, GMPS, GNA11, GNA12, GNA13, GNAI2, GNAI3, GNAL, GNAO1, GNAQ, GNAS, GNAT3, GNB1L, GNPAT, GNS, GOLGA2, GOLGA7, GOLIM4, GOLPH3, GOLPH3L, GOLT1B, GOPC, GOSR1, GOSR2, GP1BB,
GPAT4, GPRC5A, GRB2, GRK2, GRK3, GRTP1, GSK3B, GSTK1, GSTP1, GTF2B, GTF2I, GTF3C1, GTF3C2, GTF3C3, GTF3C4, GTPBP1, GUSB, H1-10, H1-4, H1-5, H2BC13, H3-4, H4C6, HACD3, HACL2,
HADHA, HADHB, HARS1, HASPIN, HAT1, HAUS1, HAUS3, HAX1, HBA2, HBE1, HBG1, HBG2, HBZ, HDAC1, HDAC2, HEATR1, HEATR3, HECTD1, HELLS, HEXA, HGS, HIGD1A, HIP1, HIP1R, HK2,
HLA-B, HLA-C, HM13, HMGA1, HMGB1, HMGB2, HNRNPA0, HNRNPA1, HNRNPA2B1, HNRNPA3, HNRNPAB, HNRNPC, HNRNPD, HNRNPDL, HNRNPF, HNRNPH1, HNRNPH3, HNRNPK, HNRNPL, HNRNPM, HNRNPR, HNRNPU, HOOK1, HOOK2, HP1BP3,
HSD17B10, HSD17B12, HSP90AA1, HSP90AA2P, HSP90AA4P, HSP90AB1, HSP90AB2P, HSP90AB4P, HSP90B1, HSPA13, HSPA1B, HSPA5, HSPA8, HSPA9, HSPB1, HSPD1, HSPE1, HSPH1, HTT, HUWE1, HYOU1, IARS1, IDH1, IDH2, IDH3A,
IDH3B, IDH3G, IGF2BP1, IGF2BP2, IGF2R, IGHG1, IKBIP, IKBKB, IKBKG, ILF3, ILK, ILKAP, IMMT, IMPDH2, INPPL1, IPO13, IPO4, IPO5, IPO7, IPO8, IPO9, IQGAP1, IQGAP2, IQGAP3, IRAK1,
IRF9, IRS4, IST1, ITGA3, ITGA4, ITGA5, ITGAV, ITGB1, ITGB2, ITPK1, ITSN2, JAK1, KARS1, KCTD12, KHDRBS1, KHSRP, KIDINS220, KIF11, KIF2C, KIF5A, KIF5B, KIF5C, KLC1, KLC2, KLC4,
KLHDC2, KNTC1, KPNA2, KPNA4, KPNB1, KRT1, KRT10, KRT16, KRT18, KRT19, KRT2, KRT6A, KRT8, KRT9, KTN1, L1CAM, LAMA5, LAMC1, LAMP1, LAMP2, LAMTOR3, LANCL1, LARP1, LARS1, LCP1,
LDHA, LDHB, LEMD3, LETM1, LGALS1, LGALS3BP, LIN7C, LMAN2, LMBR1, LMNA, LMNB1, LNPEP, LONP1, LPCAT1, LPCAT2, LRBA, LRPPRC, LRRC59, LRRC8C, LSG1, LSM3, LYN, LYPLA1, LYPLA2, M6PR,
MACF1, MACROD1, MACROH2A1, MAD2L1, MAN2B1, MAP1S, MAP2K2, MAP2K3, MAP2K4, MAP4, MAPK1, MAPK13, MAPK14, MAPK3, MAPK8, MAPKAP1, MAPKAPK2, MAPRE1, MARCKS, MARS1, MATR3, MAX, MBNL1, MCM2, MCM3,
MCM4, MCM5, MCM6, MCM7, MDH2, MDM2, MDN1, MED12, MED13, MED13L, MED14, MED15, MED16, MED17, MED20, MED23, MED24, MED25, MED26, MED27, MED29, MED4, MED8, MED9, MEMO1,
MIF, MMS19, MOB1B, MOGS, MON2, MOSPD2, MRPL19, MRPL43, MRPS22, MRPS23, MRPS34, MRTO4, MSH2, MSH3, MSH6, MSN, MTA2, MTDH, MTHFD1, MTOR, MTREX, MTX1, MVB12A, MVP, MYBBP1A,
MYC, MYH10, MYH9, MYL4, MYO18A, MYO1E, MYO1F, MYO5C, MYO6, MYO9A, MYO9B, MYOF, NAA15, NAA38, NAAA, NACA, NAGLU, NAPA, NAPG, NAT10, NCAPG, NCEH1, NCKAP1L, NCLN, NCSTN,
NDUFA2, NDUFA5, NDUFA8, NDUFS1, NDUFS2, NDUFS3, NEDD1, NEK6, NEK9, NEU1, NF1, NF2, NHERF2, NIBAN1, NIBAN2, NIPBL, NIPSNAP1, NIT2, NKIRAS2, NLRX1, NOMO1, NONO, NOP56, NOP58, NPC1,
NPM1, NQO1, NRAS, NRDC, NSDHL, NSF, NSUN2, NTPCR, NUCLEOLIN, NUDC, NUDT21, NUP133, NUP153, NUP155, NUP205, NUP210, NUP214, NUP93, OAT, OGDH, OGDHL, OLA1, OPLAH, OSBP, OSBPL11,
OSBPL3, OSBPL8, OTULINL, OXSR1, P3H1, P4HA1, P4HTM, PABPC1, PABPC3, PABPC4, PACSIN2, PAFAH1B3, PAICS, PARP1, PCBP1, PCBP2, PCM1, PCMT1, PCTP, PCYOX1, PDCD10, PDCD4, PDCD6, PDCD6IP, PDHA1,
PDHB, PDIA6, PDS5A, PDS5B, PDZD8, PELO, PES1, PFDN2, PFKL, PFKP, PFN1, PGAM5, PGRMC1, PGRMC2, PHB1, PHB2, PHF5A, PHGDH, PHLDA2, PHLDA3, PI4KA, PICALM, PICK1, PIGR, PIGS,
PIGT, PIK3R1, PIK3R2, PIK3R4, PIKFYVE, PIN1, PITPNA, PITPNM1, PKM, PLA2G15, PLA2G4A, PLAA, PLEC, PLEK2, PLEKHA1, PLEKHF2, PLIN3, PLK1, PLOD1, PLOD2, PLOD3, PLS1, PLS3, PLXNB2, PMF1,
PMVK, PNP, PODXL2, POFUT4, POLD1, POLE, POLR2A, POLR2B, PPA1, PPA2, PPIA, PPID, PPIH, PPIL1, PPM1B, PPP1CA, PPP1CB, PPP1CC, PPP2CB, PPP2R1A, PPP2R1B, PPP2R2A, PPP6C, PRDX1, PRDX2,
PRDX3, PRDX6, PRKAA1, PRKAB1, PRKACA, PRKACB, PRKAG1, PRKAR2A, PRKCD, PRKDC, PRMT1, PRMT5, PRPF3, PRPF6, PRPF8, PRR4, PRRC2C, PSAP, PSEN1, PSMA1, PSMA2, PSMA3, PSMA4, PSMA5, PSMA6,
PSMA7, PSMB1, PSMB2, PSMB3, PSMB4, PSMB5, PSMB6, PSMC1, PSMC2, PSMC3, PSMC4, PSMC5, PSMC6, PSMD1, PSMD11, PSMD12, PSMD13, PSMD14, PSMD2, PSMD3, PSMD4, PSMD6, PSMD7, PSMD9, PSME3,
PSME4, PTBP1, PTGES2, PTGES3, PTK2, PTK2B, PTOV1, PTP4A1, PTPN1, PTPN11, PTPN14, PTPN23, PTPN6, PTPN9, PUM1, PYCR1, PYCR2, QARS, QKI, RAB10, RAB11A, RAB13, RAB14, RAB18, RAB1A,
RAB1B, RAB20, RAB21, RAB25, RAB2A, RAB35, RAB3GAP2, RAB43, RAB4A, RAB5A, RAB5B, RAB5C, RAB6A, RAB7A, RAB8A, RAB9A, RABL2A, RAC1, RAC2, RACK1, RAD23B, RAF1, RAI14, RALA, RALB,
RALY, RAN, RANBP1, RANBP2, RANGAP1, RAP1A, RAP1B, RAP1GDS1, RAP2B, RARS1, RAVER1, RB1, RBBP4, RBM14, RBM3, RBM4, RBMX, RBX1, RCC2, RDH11, RDH13, REPS1, RFC2, RFC3, RFC4,
RFC5, RHEB, RHOA, RHOF, RHOG, RHOT1, RHOT2, RIC8A, RIF1, RIN1, RINT1, RMND1, RNGTT, RNH1, RNPEP, ROCK1, RPA1, RPL10, RPL10A, RPL11, RPL12, RPL13, RPL14, RPL15, RPL17,
RPL18, RPL18A, RPL19, RPL22, RPL23, RPL23A, RPL26, RPL27A, RPL28, RPL3, RPL30, RPL31, RPL32, RPL35, RPL36, RPL38, RPL4, RPL5, RPL6, RPL7, RPL7A, RPL8, RPLP0, RPN1, RPN2,
RPP30, RPS10, RPS11, RPS13, RPS14, RPS15A, RPS16, RPS18, RPS19, RPS2, RPS20, RPS21, RPS23, RPS25, RPS26, RPS27, RPS28, RPS3, RPS3A, RPS4X, RPS5, RPS6, RPS6KA1, RPS6KA2, RPS6KA3,
RPS6KA4, RPS6KA5, RPS8, RPS9, RPSA, RRAS, RRAS2, RRM1, RSL1D1, RSU1, RTN4, RUFY1, RUVBL1, RUVBL2, S100A7, S100A8, SACM1L, SAR1B, SARS1, SART3, SCAMP1, SCAMP2, SCAMP3, SCAMP4, SCAP,
SCARB1, SCARB2, SCCPDH, SCFD1, SCFD2, SCO2, SCRIB, SCYL1, SDCBP, SDF4, SDHA, SDHB, SEC22B, SEC23B, SEC24C, SEC31A, SEC61A1, SEC61B, SEC61G, SEC63, SEL1L, SELENBP1, SEPTIN10, SEPTIN11, SEPTIN2,
SEPTIN7, SEPTIN8, SEPTIN9, SERPINA1, SERPINB8, SERPINH1, SETD3, SF1, SF3A1, SF3B3, SFPQ, SFT2D2, SFXN3, SGK3, SGSH, SH2D3A, SH3BP1, SH3GL2, SH3GLB1, SH3GLB2, SHD, SHOC2, SIAE, SIGMAR1, SKP1,
SLC1A5, SLC25A1, SLC25A11, SLC25A12, SLC25A13, SLC25A24, SLC25A3, SLC25A5, SLC2A1, SLC30A9, SLC3A2, SLC7A5, SLIRP, SLIT2, SMAD2, SMAD4, SMARCA4, SMARCA5, SMARCB1, SMARCC1, SMC1A, SMC2, SMC3, SMC4, SNAP23,
SNAP29, SNAPIN, SND1, SNF8, SNRNP200, SNRNP70, SNRPA1, SNRPD1, SNRPD2, SNRPF, SNTB2, SNU13, SNX1, SNX12, SNX13, SNX14, SNX15, SNX17, SNX2, SNX27, SNX3, SNX4, SNX5, SNX6, SNX7,
SNX8, SNX9, SPAG5, SPC25, SPTBN1, SPTLC1, SPTLC2, SQOR, SQSTM1, SRI, SRM, SRP14, SRP68, SRP72, SRP9, SRPRA, SRPRB, SRSF1, SRSF6, SRSF9, SSR1, SSR4, SSRP1, STAM, STARD7,
STAT1, STAT3, STAT5A, STAT5B, STAT6, STEAP3, STIP1, STK38, STK39, STMN1, STOM, STOML2, STON2, STT3A, STT3B, STX12, STX17, STX18, STX3, STX4, STX5, STX7, STXBP2, STXBP3, SUCLA2,
SUCLG1, SUMF1, SUN2, SURF4, SYK, SYNCRIP, SYNJ2BP, TAF1, TAGLN2, TAOK1, TAOK3, TAP1, TAP2, TARDBP, TARS1, TBC1D1, TBC1D10B, TBC1D15, TBC1D17, TBC1D4, TBC1D9B, TBCD, TCERG1, TCOF1, TCP1,
TECR, TELO2, TFAM, TFRC, TGFBRAP1, TIA1, TIAL1, TIMM50, TJP2, TLN1, TM9SF1, TM9SF4, TMED1, TMED9, TMEM161A, TMEM9, TMPO, TMX1, TMX3, TNFAIP8, TNK1, TNPO1, TNPO2, TOMM34, TOMM70,
TOP1, TOP2A, TOR1AIP1, TPBG, TPP1, TPR, TRAFD1, TRAP1, TRAPPC3, TRAPPC4, TRAPPC5, TREML2, TRIM28, TRIP13, TRMT1L, TRRAP, TSC1, TSG101, TSPEAR, TTC19, TTC27, TTC9C, TTI1, TTLL12, TUBA1B,
TUBA1C, TUBA4A, TUBAL3, TUBB, TUBB1, TUBB3, TUBB4A, TUBB4B, TUBB6, TUBB8, TUBG1, TUBGCP2, TUFM, TXLNA, TXN, TXNDC15, TYMS, U2AF2, U2SURP, UBA1, UBA7, UBAP2L, UBC, UBE2M, UBE3C,
UBL5, UBR2, UCK2, UNC45A, UNC93B1, UPF1, UQCRC2, URGCP, USE1, USO1, USP15, USP9X, UTP18, VAC14, VAMP3, VAMP8, VAPA, VAPB, VARS1, VASP, VAT1, VCAM1, VCL, VCP, VDAC1,
VDAC2, VIM, VPS11, VPS16, VPS18, VPS25, VPS26A, VPS28, VPS29, VPS33A, VPS33B, VPS35, VPS36, VPS37B, VPS37C, VPS39, VPS45, VPS51, VPS52, VRK1, VTA1, WASH2P, WASHC4, WASHC5, WDFY1,
WDFY3, WDR36, WDR77, WLS, WRNIP1, XPO1, XPO4, XPO5, XPO7, XPOT, XRCC1, XRCC4, XRCC5, XRCC6, XRN1, YARS1, YBX1, YES1, YIF1A, YKT6, YME1L1, YTHDF2, YWHAB, YWHAE, YWHAG,
YWHAQ, YWHAZ, ZFPL1, ZMPSTE24, ZNF121, ZNF281, ZW10, ZWILCH, ZYX

Set: PPT1
palmitoyl-protein thioesterase 1. The protein encoded by this gene is a small glycoprotein involved in the catabolism of lipid-modified proteins during lysosomal degradation. The encoded enzyme removes thioester-linked fatty acyl groups such as palmitate from cysteine residues. Defects in this gene are a cause of infantile neuronal ceroid lipofuscinosis 1 (CLN1, or INCL) and neuronal ceroid lipofuscinosis 4 (CLN4). Two transcript variants encoding different isoforms have been found for this gene.[provided by RefSeq, Dec 2008] (NCBI Entrez Gene Database, 5538)
Link: http://www.ncbi.nlm.nih.gov/gene/5538
